PUR1 (part 1 of 2)
Homo sapiens, Harmonizome dataset MotifMap Predicted Transcription Factor Targets

Set type: transcription factor
Association: target gene-transcription factor associations predicted using known transcription factor binding site motifs
Measurement: association by computational motif search

Genes (3518):
A1BG-AS1, A3GALT2, AA06, AAK1, AANAT, AARS1, AASDHPPT, ABAT, ABCA3, ABCA7, ABCB9, ABCC12, ABCC2, ABCC3, ABCC6, ABCC8, ABCD4, ABCG1, ABCG4, ABHD12, ABHD12B, ABHD16B, ABHD4, ABI3, ABR,
ABTB3, ACAD10, ACADSB, ACADVL, ACAN, ACAP1, ACAP3, ACCSL, ACD, ACE, ACER3, ACOD1, ACOT11, ACOT7, ACP2, ACP4, ACRBP, ACSF2, ACSL5, ACTG2, ACTL9, ACTN1, ACTN1-DT, ACTN3, ACTR3,
ACTRT2, ACVRL1, ACY3, ADAM11, ADAM1A, ADAM33, ADAM8, ADAMTS10, ADAMTS14, ADAMTS4, ADAMTS7, ADAMTSL4, ADAP2, ADARB1, ADCY4, ADCY6, ADCYAP1, ADGRB2, ADGRD1, ADGRG1, ADGRG5, ADISSP, ADM, ADO, ADORA1,
ADORA2A, ADPGK, ADPRM, ADPRS, ADRM1, ADSS1, AFAP1L2, AFG3L1P, AGAP11, AGBL1, AGO1, AGRN, AHSA1, AIFM3, AIPL1, AIRE, AK4, AK7, AKAP1, AKAP13, AKAP8L, AKIP1, AKR1A1, AKR7A2, AKT2,
AKT3, ALDH3A1, ALDH3A2, ALDH3B1, ALDH3B2, ALDOA, ALDOC, ALG1, ALKAL2, ALKBH5, ALKBH6, ALKBH7, ALOX12B, ALOX5, ALOXE3, ALPK3, ALPL, ALX1, ALX4, AMDHD1, AMIGO2, AMPD1, AMPD2, ANAPC7, ANGPTL4,
ANGPTL8, ANKDD1A, ANKK1, ANKRD13B, ANKRD2, ANKRD24, ANKRD35, ANKRD36BP1, ANKRD52, ANKRD53, ANKRD54, ANKRD9, ANKS3, ANO1, ANXA2, ANXA4, ANXA7, ANXA8, ANXA9, AOC3, AP1G2, AP1M2, AP2A1, AP3D1, APBA2,
APBA3, APBB1, APC2, APLF, APLP1, APLP2, APOA1, APOA2, APOA4, APOC3, APOE, APPL2, APRT, AQP2, AQP4-AS1, AQP6, AQP8, ARCN1, ARF1, ARFGAP1, ARFGEF2, ARFIP2, ARHGAP19-SLIT1, ARHGAP23, ARHGAP27,
ARHGAP33, ARHGAP42, ARHGAP45, ARHGAP5, ARHGAP9, ARHGDIG, ARHGEF1, ARHGEF10L, ARHGEF11, ARHGEF15, ARHGEF16, ARHGEF17, ARHGEF18, ARHGEF19, ARHGEF2, ARHGEF25, ARHGEF4, ARHGEF40, ARHGEF7, ARID3A, ARID3B, ARID4A, ARID5A, ARL2, ARL2-SNX15,
ARL2BP, ARL3, ARMC7, ARRDC2, ARRDC4, ARSA, ARSG, ARTN, ARV1, ARVCF, ASB16, ASCC2, ASCL1, ASCL2, ASCL3, ASCL5, ASGR2, ASIC1, ASIC2, ASPDH, ASPRV1, ASPSCR1, ASTL, ATAD3B, ATF3,
ATF5, ATG16L2, ATG2A, ATN1, ATP13A1, ATP13A2, ATP1B1, ATP2A1, ATP2A3, ATP2B1-AS1, ATP2B4, ATP2C2, ATP4A, ATP4B, ATP5F1B, ATP5F1C, ATP5MGL, ATP5PB, ATP5PF, ATP5PO, ATP6V0B, ATP6V0C, ATP6V1B1, ATP6V1C2, ATP7B,
ATP8A2, ATP8B2, ATP9B, ATPAF2, ATXN1L, ATXN7L2, AUP1, AURKAIP1, AURKC, AVIL, AVP, AXDND1, AXIN1, AXL, B3GALT5, B3GALT6, B3GAT1, B3GNT8, B4GALNT1, B4GALNT3, B4GALT2, B4GALT5, B9D2, BACE2, BAD,
BAHD1, BAIAP2L2, BAIAP3, BARX2, BBC3, BCAT2, BCCIP, BCDIN3D-AS1, BCKDK, BCL11A, BCL11B, BCL2L11, BCL2L13, BCL2L14, BCL2L2, BCL3, BCL9, BCRP3, BDKRB2, BEAN1, BEST2, BFSP1, BGLAP, BHLHA9, BICDL1,
BICDL2, BIK, BIN1, BIRC6, BIVM, BKGD, BLCAP, BLOC1S1, BLOC1S6, BLTP2, BMAL1, BMAL2, BMERB1, BMP2, BMP8A, BMPR1A, BOLA2, BOLA3-DT, BORCS8, BPI, BPIFB1, BPIFB2, BPIFB3, BPIFC, BRF1,
BRICD5, BRME1, BRMS1, BROX, BRSK1, BRSK2, BRWD1, BSDC1, BSG, BSND, BST2, BTBD19, BTBD2, BTBD3, C10orf90, C11orf68, C11orf87, C12orf75, C14orf180, C15orf62, C16orf86, C17orf107, C17orf58, C19orf47, C19orf67,
C19orf73, C19orf81, C1orf146, C1orf159, C1orf167, C1orf220, C1orf94, C1QB, C1QC, C1QL2, C1QL4, C1QTNF12, C1R, C1RL, C1RL-AS1, C1S, C20orf173, C20orf204, C20orf96, C21orf58, C2orf15, CA11, CA14, CA4, CA7,
CAB39L, CABIN1, CABP1, CABP2, CABP4, CABP7, CABYR, CACHD1, CACNA1C-IT3, CACNA1E, CACNA1G, CACNA1G-AS1, CACNA1H, CACNA2D4, CACNB1, CACNB3, CACNG1, CACNG5, CACNG6, CACTIN, CACUL1, CADM1, CADM3, CADM4, CALB2,
CALCOCO1, CALHM1, CALHM2, CALM1, CALM3, CALML6, CALR, CALY, CAMK2N1, CAMKK1, CAMKK2, CAMSAP3, CAMTA1, CAMTA2, CAND1, CAPN1, CAPN12, CAPN13, CAPN14, CAPN2, CAPN5, CAPN8, CAPN9, CAPRIN1, CAPZA1,
CARD10, CARMIL2, CARMIL3, CARNS1, CASKIN1, CASKIN2, CASP16P, CASP9, CASQ1, CASTOR1, CASZ1, CATSPER1, CATSPER2, CATSPER2P1, CATSPERG, CATSPERZ, CAVIN1, CBFA2T3, CBLN4, CBX2, CBX4, CBX6, CBX8, CC2D1A, CCBE1,
CCDC106, CCDC116, CCDC159, CCDC197, CCDC24, CCDC28B, CCDC33, CCDC40, CCDC42, CCDC57, CCDC74B, CCDC85C, CCDC86, CCDC88B, CCDC9, CCDC92, CCL1, CCL23, CCL3, CCL3L1, CCL3L3, CCM2L, CCNB2, CCND1, CCND2,
CCNJ, CCNK, CCR10, CCT7, CD19, CD244, CD247, CD276, CD300A, CD300LF, CD300LG, CD37, CD40, CD52, CD58, CD59, CD6, CD63, CD68, CD7, CD79A, CD79B, CD82, CD8B, CD9,
CD93, CDA, CDC20, CDC25B, CDC42BPB, CDC42EP1, CDC42EP4, CDC45, CDC6, CDCA8, CDCP2, CDH15, CDH16, CDH23, CDH24, CDH26, CDH4, CDH5, CDH7, CDHR5, CDIPT, CDK10, CDK11A, CDK11B, CDK18,
CDK2AP2, CDK8, CDKN1B, CDKN1C, CDON, CDT1, CDX2, CEACAM1, CEACAM16, CEACAM21, CEACAM4, CEBPB, CECR2, CECR3, CELA2A, CELA2B, CELF3, CELF4, CELF5, CEMP1, CENPV, CEP350, CEP68, CEP89, CERS4,
CES1P1, CES3, CES4A, CETN1, CFAP107, CFAP119, CFAP141, CFAP251, CFAP298, CFAP410, CGN, CGNL1, CGREF1, CH25H, CHAC1, CHAD, CHAF1B, CHCHD10, CHD2, CHD3, CHD5, CHD6, CHID1, CHKB, CHMP2A,
CHMP4A, CHRDL2, CHRM1, CHRNA3, CHRNA5, CHST8, CHTF18, CIAO1, CIAO3, CIB2, CIB4, CIDEA, CILP2, CIMAP1A, CIMAP2, CIMIP2C, CIROZ, CISD1, CKB, CKM, CLASP1, CLASRP, CLBA1, CLCNKA, CLCNKB,
CLDN6, CLDN7, CLDND2, CLEC11A, CLEC18A, CLEC18B, CLEC18C, CLEC19A, CLEC4G, CLEC4GP1, CLEC6A, CLEC7A, CLK2, CLK3, CLMB, CLN3, CLN5, CLN6, CLPP, CLPTM1, CLSTN3, CLUH, CMIP, CMTM5, CNGB1,
CNIH2, CNKSR1, CNN1, CNOT12, CNOT3, CNP, CNTD1, CNTN2, CNTNAP1, CNTROB, COG4, COG6, COG7, COG8, COL17A1, COL18A1, COL2A1, COL4A2, COL4A2-AS1, COL6A1, COL9A3, COMP, COMT, COMTD1, COPE,
COPZ2, COQ8A, COQ9, CORO1A, CORO1B, CORO2B, CORO7, CORO7-PAM16, CORT, COTL1, COX4I2, COX6B2, CPEB1, CPLANE2, CPNE2, CPNE6, CPSF7, CPT1C, CPXM1, CREB3L1, CRHR1, CRIP1, CRIP2, CRISPLD2, CRKL,
CRLF1, CROCC, CRTAC1, CRTAM, CRTC1, CRX, CRY2, CRYBB2, CRYBB2P1, CRYL1, CSAD, CSF1, CSF2RB, CSF3, CSF3R, CSHL1, CSK, CSNK1D, CSNK1G2, CSPG4, CST11, CST3, CST5, CST7, CTDNEP1,
CTIF, CTNNBL1, CTNND1, CTRB1, CTSE, CTSF, CTSH, CTSW, CTSZ, CTXN1, CTXN2, CUEDC1, CUEDC2, CWC15, CX3CL1, CXCR5, CXXC1, CYB5D1, CYB5D2, CYB5R1, CYFIP1, CYMP, CYP11A1, CYP1A2, CYP26A1,
CYP26B1, CYP26C1, CYP27B1, CYP2E1, CYP2F1, CYP2S1, CYP46A1, CYP4F12, CYP4F2, CYP4F3, CYSLTR2, CYTH2, DAAM1, DAD1, DAND5, DAO, DAPK2, DAPK3, DBI, DBNDD2, DBP, DBX1, DCAF15, DCAF4, DCAKD,
DCD, DCDC1, DCTN1, DCUN1D2, DDB1, DDHD1, DDIT4, DDRGK1, DDTL, DDX11, DDX12P, DDX17, DDX39A, DDX49, DEAF1, DEDD2, DEF8, DEFB119, DEFB123, DEFB129, DEGS2, DENND1B, DENND2B, DENND5B-AS1, DENND6B,
DEPDC5, DEPP1, DERL3, DEXI, DGAT2, DGCR5, DGCR6L, DGKA, DGKZ, DHCR7, DHPS, DHRS13, DHRS3, DHRS4, DHRS4L1, DHRS4L2, DHX34, DHX37, DIO2-AS1, DIP2A, DIP2A-IT1, DIP2C, DISC2, DISP2, DISP3,
DIXDC1, DLEU1, DLG4, DLG5, DLGAP1, DLGAP3, DLGAP4, DLK1, DMBT1, DMBX1, DMKN, DMRTA2, DMRTB1, DMWD, DNAAF3, DNAH10, DNAH17-AS1, DNAJB12, DNAJC22, DNAJC3, DNAJC5G, DNAL4, DNASE1L2, DNHD1, DNM1P34,
DNM1P35, DNM2, DNMBP, DNMT3B, DNTTIP1, DOC2A, DOCK1, DOK1, DOK4, DOK6, DORIP1, DOT1L, DPEP1, DPF1, DPF3, DPH1, DPP3, DPY19L3, DPYSL4, DRAM1, DRAP1, DRC10, DRC12, DRC2, DRC3,
DRC4, DRD2, DSCAML1, DSTN, DTD1, DTNA, DTX1, DTX3, DUOX1, DUOX2, DUS1L, DUS3L, DUSP13B, DUSP15, DUSP18, DUSP2, DUSP5, DVL2, DYNLL1, DYNLL2, DYNLT5, DYRK1B, DYRK2, DYRK4, DYSF,
E2F1, ECHDC2, ECI1, EDARADD, EDC4, EDDM3B, EDN2, EEF1A2, EEF1G, EEF2KMT, EFCAB14, EFEMP1, EFEMP2, EFHD2, EFL1P1, EFNA3, EHBP1, EHD1, EHD4, EHF, EIF3G, EIF3J, EIF4EBP2, EIPR1, ELAC2,
ELAPOR1, ELAVL1, ELF3, ELFN2, ELL, ELMO2, ELMO3, ELP5, EMC6, EMC9, EME2, EMG1, EMID1, EMILIN1, EML1, EML2, EML3, EML6, EN1, ENDOD1, ENO2, ENO3, ENOX1, ENTREP2, ENTREP3,
EP300, EPAS1, EPB41, EPB41L1, EPCIP, EPHA10, EPHA2, EPHB2, EPHX3, EPN2, EPN3, EPOR, EPS15L1, EPS8L1, EPS8L2, EPX, ERBB2, ERBB3, ERCC1, ERCC2, ERI3, ERLN, ERMAP, ERN1, ERN2,
ESPN, ESRRA, ESS2, ETFB, ETV3L, ETV4, EVA1C, EVI5L, EVPL, EWSAT1, EWSR1, EXD2, EXOC3L1, EXOC3L2, EXOC3L4, EXOC7, EXOSC10, EXOSC5, EXT2, EYA2, EYA3, EZH1, F2RL3, F3, FAAH,
FADS2, FAH, FAIM2, FALEC, FAM110A, FAM149B1, FAM151A, FAM163A, FAM167B, FAM170B-AS1, FAM180B, FAM181A, FAM181B, FAM186B, FAM187A, FAM187B, FAM20B, FAM234A, FAM234B, FAM25A, FAM32A, FAM3B, FAM53B, FANCM, FASN,
FAT3, FBF1, FBH1, FBL, FBLIM1, FBLN1, FBRS, FBRSL1, FBXL15, FBXL19, FBXL22, FBXL9P, FBXO2, FBXO34, FBXO44, FBXW10, FBXW4P1, FBXW9, FCGRT, FCHO1, FCN3, FCRLB, FDX2, FER1L4, FER1L5,
FERMT3, FES, FFAR1, FGF4, FGF8, FGF9, FH, FHOD3, FIBP, FITM1, FKBP10, FKBP1A-SDCBP2, FLI1, FLII, FLJ13224, FLJ16124, FLOT2, FLRT1, FLRT2, FLT3LG, FLYWCH2, FMNL1, FMNL3, FOLR1, FOLR3,
FOS, FOSL2, FOXA3, FOXB1, FOXD3, FOXE3, FOXF1, FOXG1, FOXK2, FOXL1, FOXM1, FOXN1, FOXO1, FOXR1, FOXS1, FREY1, FRMD4A, FRY, FSCN2, FSD1, FSTL3, FTCD, FTL, FUCA1, FUOM,
FUZ, FXR2, FXYD1, FXYD2, FXYD3, FXYD5, FXYD6-FXYD2, FXYD7, FYRD1, FZR1, G0S2, GABPA, GABPB2, GABRG3, GAD2, GADD45B, GAL, GAL3ST3, GALE, GALK1, GALNT14, GALNT16, GALNT18, GALNT2, GALNT8,
GALNT9, GAPDH, GAREM2, GARIN5B, GAS2L2, GAST, GATA3-AS1, GATAD2A, GCH1, GCOM1, GDAP1L1, GDF1, GDPD5, GEMIN2, GEMIN7, GFAP, GGA1, GGA3, GGN, GGNBP2, GGT1, GGT7, GH1, GHITM, GID8,
GINS2, GIPC1, GIPC3, GIPR, GJB3, GJB4, GJB5, GJC2, GLB1L2, GLDN, GLI1, GLI2, GLIS2, GLP2R, GLRX5, GMIP, GNA11, GNAZ, GNG12-AS1, GNG13, GNG8, GNRH2, GOLM2, GOLT1A, GOLT1B,
GOSR1, GOT1, GP2, GPAM, GPAT2, GPATCH2L, GPI, GPR108, GPR137, GPR142, GPR152, GPR153, GPR157, GPR158, GPR161, GPR162, GPR17, GPR19, GPR3, GPR61, GPR88, GPRC5A, GPRC5C, GPS1, GPT2,
GPX7, GRAMD1A, GRAMD1B, GRAMD2A, GRAMD4, GRB7, GREB1, GREB1L, GREP1, GRIK3, GRIK4, GRIK5, GRIN2B, GRIN2C, GRK1, GRK5, GRN, GRP, GSC, GSE1, GSEC, GSG1L, GSK3A, GSTM2, GSTP1,
GSTT2, GTF2F1, GTF3A, GTPBP3, GUCA2A, GUCY2EP, GUK1, GVINP1, GYS1, GZF1, GZMB, H19, H3C13, HABP2, HACD3, HACL2, HADHB, HAPSTR1, HAS3, HBA1, HCN2, HCN4, HCST, HDAC1, HDAC10,
HDAC5, HDAC7, HDC, HDDC3, HDGF, HDGFL2, HEATR4, HECTD3, HELZ2, HEPHL1, HERPUD1, HES5, HEXD, HEXIM2, HHEX, HHIPL1, HHIPL2, HIC1, HIC2, HID1, HIF3A, HIP1R, HIPK3, HIPK4, HIRIP3,
HJV, HLCS, HLF, HM13, HM13-AS1, HMBS, HMG20A, HMG20B, HMGA2, HMGB4, HMGCL, HMGCS2, HMX2, HNF1A, HNF1B, HNF4A, HNRNPH3, HNRNPL, HOATZ, HOGA1, HOMER2, HOOK1, HORMAD1, HOXB-AS3, HOXB1,
HOXB5, HOXB6, HOXC10, HOXC13, HOXC4, HOXC6, HOXC8, HOXC9, HPCAL1, HPN, HPN-AS1, HRC, HS1BP3, HS3ST3B1, HS6ST3, HSCB, HSD17B1, HSD17B14, HSD17B2, HSD3B7, HSF4, HSPA12B, HSPB9, HSPBP1, HSPG2,
HTR3A, HTR6, HTRA2, HUNK, HYDIN, HYOU1, IAH1, ICAM1, ICAM4, IDH3B, IER2, IFI6, IFITM1, IFITM5, IFNL4, IFT172, IFT27, IFT81, IGDCC3, IGF1, IGF2, IGF2-AS, IGF2BP1, IGFBP4, IGFBP6,
IGFLR1, IGFN1, IGHD, IGHMBP2, IGLON5, IGSF21, IGSF23, IGSF8, IGSF9B, IKZF3, IKZF4, IL10RB-DT, IL12RB1, IL19, IL1R1, IL1R2, IL1RN, IL20, IL21R, IL27RA, IL34, IL36R, IL37, IL4I1, IL4R,
ILF3, IMMP1L, INA, INCA1, INF2, INHBE, INKA2, INO80C, INPP5A, INPP5B, INPP5K, INPPL1, INS, INS-IGF2, INSRR, INTS11, IPO4, IPO5, IQCN, IQGAP3, IREB2, IRF2BP1, IRF3, IRGC, IRX3,
IRX5, IRX6, ISG20, ISLR2, ISM1, ISOC2, ITFG1, ITGA5, ITGAD, ITGAM, ITGAX, ITGB2, ITGB4, ITGB7, ITPA, ITPK1, ITPRIP, ITSN1, IZUMO1, JAG1, JAK3, JAKMIP3, JAM2, JDP2, JOSD2,
JPH2, JPT2, JRKL-AS1, KANK2, KANK3, KANSL1-AS1, KASH5, KAT2A, KAT7, KAT8, KATNB1, KATNIP, KAZALD1, KAZN, KCNAB2, KCNB1, KCNC1, KCNC3, KCNH3, KCNH6, KCNIP2, KCNJ1, KCNJ12, KCNJ14, KCNJ2,
KCNJ4, KCNJ5, KCNJ9, KCNK3, KCNK4, KCNK7, KCNN1, KCNQ1, KCNQ1DN, KCNQ2, KCNQ4, KCTD13, KCTD15, KCTD19, KDELR3, KDM2A, KDM4B, KDM6B, KHK, KHNYN, KHSRP, KIAA0040, KIAA0753, KIAA1217, KIAA1614,
KIAA1755, KIDINS220, KIF17, KIF19, KIF21A, KIF21B, KIF22, KIF26A, KIF7, KIFC3, KIRREL1, KIRREL3, KIRREL3-AS3, KISS1R, KL, KLC1, KLC2, KLC3, KLF16, KLF17, KLHDC4, KLHDC7B, KLHDC8A, KLHL29, KLHL42,
KLK1, KLK12, KLK15, KLK7, KMT5C, KNCN, KNDC1, KNL1, KPNA2, KPNB1, KPTN, KREMEN2, KRT16, KRT17, KRT3, KRT36, KRT42P, KRT7, KRT71, KRT79, KRT81, KRT83, KRT85, KRT86, KRTAP12-1,
KRTAP5-AS1, KSR1, L3HYPDH, L3MBTL1, LACRT, LAD1, LAG3, LAMA5, LAMTOR2, LAPTM4A, LARGE-AS1, LARGE2, LASP1, LAT, LAX1, LBH, LBX2-AS1, LCAT, LCE1D, LCE3C, LCK, LDB1, LDB3, LDHC, LDLR,
LDLRAD4, LDLRAP1, LELP1, LENEP, LENG1, LENG8, LENG9, LEO1, LEPR, LGALS1, LGALS2, LGALS7B, LGALSL, LGR6, LHB, LHFPL6, LHPP, LHX8, LIG3, LILRA6, LILRB2, LILRB5, LIME1, LIN28A, LIN37,
LINC00028, LINC00235, LINC00303, LINC00309, LINC00398, LINC00462, LINC00466, LINC00486, LINC00544, LINC00595, LINC00619, LINC00640, LINC00642, LINC00671, LINC00673, LINC00678, LINC00853, LINC00895, LINC00898, LINC01588, LINC02078, LINC02381, LINC02694, LINC02875, LINC02914,
LINC03103, LINGO3, LIPE, LIPE-AS1, LLGL1, LLGL2, LLPH, LMAN1L, LMBR1L, LMF1, LMF2, LMNA, LMO4, LMO7, LMOD1, LMTK1, LMTK3, LOC100128239, LOC100128770, LOC100129617, LOC100130417, LOC100130899, LOC100131691, LOC100134368, LOC100240734,
LOC100240735, LOC100287042, LOC100288123, LOC100505622, LOC100505835, LOC100506082, LOC100506469, LOC100996669, LOC101559451, LOC113230, LOC148413, LOC148696, LOC253044, LOC283214, LOC283692, LOC284080, LOC284865, LOC339666, LOC339807, LOC388849, LOC391322, LOC400548, LOC400620, LOC400794, LOC400927,
LOC400940, LOC440600, LOC606724, LOC613038, LOC642846, LOC642852, LOC644838, LOC646743, LOC646938, LOXHD1, LPAR5, LPCAT3, LPCAT4, LPIN1, LPIN2, LPIN3, LPO, LRP1, LRP10, LRP3, LRP8, LRRC42, LRRC43, LRRC45, LRRC4B,
LRRC55, LRRC56, LRRC7, LRRC71, LRRN4, LRRTM1, LSP1, LTB4R2, LTBP3, LTBP4, LTBR, LYL1, LYPD4, LYSET, LZTR1, LZTS2, M1AP, MACF1, MACROD1, MAD2L2, MADCAM1, MADD, MAFF, MAGI3, MAL,
MAMSTR, MAN1C1, MAN2A2, MAN2C1, MANEAL, MAP1A, MAP1LC3A, MAP1LC3B, MAP2K1, MAP2K3, MAP2K5, MAP2K7, MAP3K11, MAP3K14-AS1, MAP3K6, MAP4K2, MAP7D1, MAPK1, MAPK11, MAPK12, MAPK3, MAPK8IP1, MAPK8IP2, MAPK8IP3, MAPRE3,
MAPT, MARK2, MARK4, MARVELD1, MAST1, MAST2, MATK, MATN1-AS1, MAU2, MBD1, MBD6, MBTPS1, MCAM, MCRIP1, MCRS1, MCU, MDH1, MDK, MDP1, ME2, MED15, MED16, MED24, MED25, MED26,
MED6, MEDAG, MEF2B, MEG3, MEGF8, MEI1, MEIS1, MEIS3, MEOX1, MERTK, MESD, MESP2, METRN, METRNL, METTL1, METTL23, METTL26, METTL9, MEX3B, MEX3D, MFAP2, MFGE8, MFN2, MFRP, MFSD2A,
MGAT3, MGAT5B, MGC16275, MGC20647, MGC39545, MGRN1, MGST1, MIA-RAB4B, MIAT, MIB2, MICAL2, MICAL3, MIEN1, MIGA1, MIIP, MIMT1, MINK1, MIR1-1, MIR1-1HG, MIR1179, MIR1228, MIR124-3, MIR1247, MIR1250, MIR1286
